Set: Y65B4A.7
Species: Caenorhabditis elegans
Database: WormEnrichr library PPI Hubs BioGRID 2018
Set type: interaction partners of the named gene

Genes (10):
- T21B6.3 (Apple domain-containing protein)
- Y69H2.3 (Follistatin-like domain-containing protein;TIL domain-containing protein)
- efl-1 (E2F/DP family winged-helix DNA-binding domain-containing protein)
- F46F11.7 (Tenascin)
- lst-1 (Lateral signaling target 1 protein)
- C39D10.7 (Chitin-binding type-2 domain-containing protein)
- idpp-5 (Activated in Blocked Unfolded protein response)
- F30H5.3 (BPTI/Kunitz inhibitor domain-containing protein)
- crim-1 (Cysteine-rich motor neuron 1 protein;Cysteine-rich motor neuron 1 protein-like)
- R02F11.1 (CC domain-containing protein)
